excitatory extracellular ligand-gated ion channel activity (GO:0005231)
Caenorhabditis elegans, WormEnrichr library Coexpression Predicted GO Molecular Function 2018

Set type: genes predicted for the term from their co-expression with genes already linked to it

Genes (200):
aex-3, cho-1, mec-10, egl-2, mec-17, tom-1, egl-19, dat-1, cdkl-1, trk-1, npr-28, lron-14, dop-3, twk-47, unc-80, nhr-258, rab-37, marc-5, unc-8, gpa-7, jnk-1, unc-2, tbc-18, kcnl-3, plc-1,
lim-4, tmc-1, npr-23, clip-1, ckk-1, rgs-1, lgc-46, unc-73, lgc-23, nmr-1, cpna-5, tig-2, npr-3, ser-7, cest-19, glr-1, cdk-14, kvs-2, gar-1, pag-3, ubc-17, unc-25, flp-11, F10E7.9, trp-1,
cka-2, gsa-1, ckr-2, unc-10, F21D12.3, daf-37, lgc-58, exp-2, mps-1, mec-3, mgl-3, cmk-1, cal-4, gar-3, unc-58, ric-19, Y57G11C.22, acr-9, lgc-26, ptb-1, dop-1, gpcp-1, F43C9.2, tag-180, lgc-12,
pdfr-1, twk-48, lgc-4, lgc-39, capa-1, rrc-1, unc-13, sulp-1, pde-1, unc-77, flp-1, pitp-1, unc-47, seb-3, mec-2, cat-1, irk-1, syd-1, unc-9, kvs-3, dop-2, lev-1, egl-21, tpa-1, twk-29,
lgc-38, npr-26, shw-1, sem-4, lgc-36, slo-2, glr-8, acr-2, kcnl-1, mapk-15, twk-3, kvs-1, gnrr-4, ccb-1, npr-27, gbb-1, avr-14, sad-1, arrd-17, aex-6, sbt-1, shl-1, ptl-1, tbc-8, amt-3,
lgc-57, inx-1, deg-3, twk-17, ptp-3, inx-18, lgc-56, tyra-2, stn-1, acr-15, lgc-34, lgc-25, slo-1, sra-12, ceh-31, unc-49, M03C11.1, mdl-1, unc-30, unc-14, acr-14, exc-7, dhhc-11, ida-1, tbc-16,
unc-43, npr-18, H10E21.5, ncx-4, gbb-2, pde-4, F26E4.3, unc-36, unc-18, snt-7, ser-2, unc-103, shk-1, kin-29, glc-4, dop-5, twk-43, ugt-56, unc-104, flp-9, kcnl-4, glc-3, snt-1, unc-86, daf-7,
mec-1, snt-4, tyra-3, abts-3, cup-4, scd-2, npr-16, mec-4, cha-1, lgc-30, che-7, rab-3, Y42A5A.1, mec-7, unc-38, lgc-55, mec-12, unc-7, glr-5, lgc-28, gar-2, acr-12, osm-5, klp-13, jkk-1
